Organism: Candida albicans SC5314
Source: Gene Ontology annotations
Aspect: molecular function
Evidence codes: IBA biological aspect of ancestor

Genes annotated directly (1):
- CAALFM_C101530CA: enables, IBA

GO term: arginine-tRNA ligase activity
Catalysis of the reaction: ATP + L-arginine + tRNA(Arg) = AMP + diphosphate + L-arginyl-tRNA(Arg).
Identifier: GO:0004814
Synonyms: arginyl-tRNA synthetase activity
Parent terms: is a aminoacyl-tRNA ligase activity
